Organism: Homo sapiens
Source: Harmonizome dataset GO Biological Process Annotations 2023
Set type: biological process
Association: gene-biological process associations from curated gene annotations
Measurement: association by literature curation

Genes (11):
RNF185, BAG6, USP25, ATXN3, USP19, AQP11, USP13, UBXN1, RNFT1, HERPUD1, TMEM259

Gene list: regulation of ERAD pathway
Link: http://amigo.geneontology.org/amigo/term/GO_1904292
